GO term: acireductone dioxygenase (Ni2+-requiring) activity
Species: Pseudomonas aeruginosa PAO1
Database: Gene Ontology annotations
Description: Catalysis of the reaction: 1,2-dihydroxy-5-(methylthio)pent-1-en-3-one + O2 = 3-(methylthio)propanoate + CO + formate.
Identifier: GO:0010308
Parent terms: is a oxidoreductase activity, acting on single donors with incorporation of molecular oxygen, incorporation of two atoms of oxygen
Aspect: molecular function
Evidence codes: IEA electronic annotation

Genes annotated directly (1):
- PA1684 (acireductone dioxygenase): enables, IEA
